Organism: Rattus norvegicus
Source: TISSUES (Jensen lab), experiments channel; confidence from 1 to 5
Aspect: BrendaTissueOBO

Genes annotated directly (2):
- Palm2akap2 (PALM2 and AKAP2 fusion): confidence 1, Array | confidence 0, Array
- Prl8a4 (prolactin family 8, subfamily A, member 4): confidence 0, Array | confidence 1, Array

Genes annotated directly: confidence 1, Array (1161):
A0A0G2K8X5_RAT, Aadat, Aagab, Abat, Abcb6, Abcc1, Abcc9, Abhd14b, Abracl, Acaa2, Acadl, Acat1, Ache, Acsl1, Acsl5, Acsl6, Actc1, Actn2, Acvr2b, Adam17, Adap1, Adarb1, Adcy2, Adcyap1, Adgrl3,
Adipor2, Adprh, Adra2c, Aebp1, Afp, Aftph, Aggf1, Agtpbp1, Agtr1a, Agtr1b, Agxt, Ahcy, Aif1, Aifm1, Aimp2, Ak1, Ak3, Akap1, Akap11, Akap12, Akap8, Akip1, Akr1d1, Akr7a2, Alas1,
Alb, Aldh1a1, Aldh2, Aldh3a2, Alg10, Alpl, Amigo1, Anapc15, Anapc16, Anapc4, Ankfy1, Ankib1, Ankrd24, Anxa5, Anxa6, Aopep, Ap1b1, Ap1s1, Ap2a2, Apba2, Apc, Apeh, Aph1a, Apmap, Apob,
Apoc1, Apoc3, Apol3l1, Aqp4, Aqr, Arc, Arf1, Arf3-2, Arf5, Arf6, Arfgap1, Arfgap2, Arfrp1, Arhgap1, Arhgap25, Arhgef4, Arih2, Arl10, Arl2, Arl6ip4, Arpc1b, Arpc4, Arrb2, Art2b, Asb1,
Asic2, Asnsd1, Atf2, Atg13, Atg16l1, Atosb, Atp13a1, Atp1b2, Atp2b1, Atp2b3, Atp2c1, Atrn, Atrx-2, Atxn3, Azgp1, B4galnt1, Bag6, Bcar1, Bckdha, Bckdhb, Bcl2l1, Bcl2l11, Bdnf, Begain, Bet1,
Bet1l, Bicd2, Blmh, Bmyc, Boc, Bpifa2f, Bpnt1, Brap, Btg2, Btg3, Bud31, C19h19orf53, C1qb, C1qbp, C1qc, C1r, C4h2orf68, C7h22orf23, C7h8orf33, C9h2orf69, Ca4, Cacna1a, Cacna1b, Cacna1c, Cacna1d,
Cacnb2, Cacnb3, Cadps2, Calml4, Calu, Camk1, Camk4, Camkk1, Cand1, Cap1, Cap2, Capn2, Capza1, Casp2, Casp3, Cast, Cat, Cavin3, Cbfb, Cby1, Ccdc124, Ccn1, Ccnd1, Ccnd2, Ccnd3,
Ccndbp1, Ccnl1, Cd200, Cd44, Cd47, Cd48, Cd53, Cd74, Cd82, Cdc42bpa, Cdc5l, Cdh2, Cdh8, Cdipt, Cdk13, Cdk16, Cdk5, Cdk5rap3, Celf2, Celsr3, Cept1, Cgm4, Cgref1, Champ1, Chchd6,
Chga, Chka, Chkb, Chmp1a, Chordc1, Chrna7, Chst10, Ciao1, Cibar1, Cipc, Cited2, Clip2, Clpb, Cltrn, Cluh, Cmtm6, Cnksr2, Cnksr3, Cnn3, Cnnm4, Cnot2, Cnpy2, Cnr1, Cntnap1, Col1a1,
Col3a1, Comt, Copb1, Cops7a, Copz1, Coq3, Coro1a, Cox4i2, Cox6c, Coxfa4l2, Cplx1, Cpsf4, Cpsf7, Cr1l, Crem, Crip2, Crmp1, Crot, Crygd, Csad, Csdc2, Csnk1a1, Csnk1d, Csnk2a1, Ctbs,
Ctsh, Ctsl, Cuta, Cxxc5, Cyb5b, Cyp1b1, Cyp27a1, Cyp2c13, Cyp2d4, Cyp4a1, Cyp7b1, Dact2, Dapk3, Dbn1, Dbnl, Dcakd, Dclk1, Dcn, Ddah1, Ddit3, Ddost, Ddrgk1, Ddx46, Ddx50, Deaf1,
Dgat1, Dgcr6, Dgka, Dgkg, Dgkh, Dhcr7, Dhx36, Dhx9, Dis3l2, Dlat, Dlg1, Dlgap1, Dmac2, Dnaaf9, Dnaja3, Dnajb5, Dnajb9, Dnm1l, Dnm2, Dnpep, Dock9, Dpf1, Dpp3, Dpy19l1, Dpysl2,
Dpysl4, Drd2, Drd3, Dus1l, Dusp1, Dusp6, Dut, Dync1h1, Dync1i2, Dynlt1, Dyrk1a, Dzip3, Ece1, Ech1, Echs1, Eci1, Edem3, Eed, Efemp1, Eid1, Eif2ak2, Eif2ak3, Eif2b1, Eif2b3, Eif2b5,
Eif2s1, Eif2s3, Eif3d, Eif4e, Eif4ebp1, Eif5b, Emb, Emd, Endod1, Ensa, ENSRNOP00000051312, Epha5, Ephx1, Ercc1, Ero1b, Errfi1, Esrra, Etfa, Etfdh, Ets1, Eva1a, Evi5, Exoc2, Exoc3, Ezr,
F10, F1LME6_RAT, F2r, Fabp3, Fabp6, Fah, Fam135a, Fam162a, Fam216a, Fam241b, Fam32a, Farsa, Fasn, Fbxo2, Fbxo21, Fbxo22, Fbxo38, Fbxw5, Fcgr2a, Fcgrt, Fdx1, Fer, Fgfbp3, Fgfr2, Fggy,
Fhip2a, Fhip2b, Fkbp1b, Fkbp3, Flnc, Flot2, Fmc1, Fn1, Fn3k, Fntb, Fosl2, Foxk2, Foxn3, Fra10ac1, Frmd5, Fryl, Fuca1, Furin, Fut1, Fxyd1, G0s2, G3bp2, G6pd, Gabra1, Gabra4,
Gabra5, Gabrb1, Gabrd, Gabrg1, Gabrg2, Gad2, Gak, Gas6, Gclm, Gcn1, Gdi2, Gfm1, Ggh, Ghr, Ghrh, Ginm1, Gipc1, Glg1, Glmn, Glra1, Glra2, Gls, Gls2, Gmpr, Gnaz,
Gnb5, Gng7, Gng8, Gnmt, Gnpat, Gnrh1, Gnrhr, Gns, Gon7, Gpam, Gpc3, Gpd2, Gphn, Gpr161, Gps1, Gramd4, Grb10, Gria4, Grik2, Grik5, Grin1, Grin2c, Grk2, Grk6, Grm1,
Grn, Gse1, Gsk3a, Gsk3b, Gsta4, Gstk1, Gstt2, Gucy1a1, Gyg1, H2ax, Hadhb, Hagh, Hax1, Hdhd2, Hdlbp, Hgf, Hgs, Hibadh, Hikeshi, Hmbs, Hmga1, Hmgcr, Hmox2, Hnf1a, Hnf4a,
Hnrnpd, Hnrnpf, Hook1, Hpcal4, Hras, Hs6st1, Hsd11b1, Hsf1, Hspa13, Hspa4, Hspb6, Htr3a, Icam1, Idh1, Idi1, Ifitm10, Ifnar1, Ifrd1, Ift25, Ift46, Igbp1, Igf1r, Igf2, Igfbp2, Il12b,
Il15, Il1r1, Il33, Il4r, Imp3, Impa1, Inf2, Ing4, Ino80e, Ins2, Ipo7, Iqgap2, Iqsec1, Irf1, Irf3, Irf7, Irgq, Itga7, Itgae, Itgb1, Itgb7, Itpka, Itpr3, Jak2, Jtb,
Jun, Junb, Jup, KACB_RAT, Kars1, Kat5, Kbtbd12, Kcna1, Kcna4, Kcna5, Kcnc1, Kcnc2, Kcnd3, Kcnh3, Kcnj11, Kcnk1, Kctd15, Kctd20, Kdr, Khdrbs1, Kif13a, Kif3c, Kifc3, Klhl22, Krt10,
Krtcap2, Kxd1, L1cam, Lemd2, Lep, Lhcgr, Lhx2, Limk1, Lims1, Lin7a, Lin7b, Lipa, Litaf, LOC100360507, LOC102546572, Lox, Loxl1, Lpar1, Lpl, Lrp3, Lss, Lysmd4, Lztr1, Lzts1, M0RCC9_RAT,
Maco1, Macroh2a1, Maea, Maf, Man2b1, Man2c1, Manea, Map1b, Map2k5, Map2k6, Map6, Mapk6, Mapk8ip1, Mapk9, Mapkapk3, Marchf8, Mark3, Matk, Max, Mcpt1l1, Mcrs1, Mdm2, Mecr, Med13l, Med4,
Med6, Met, Mfsd12, Mgat1, Mgll, Mgp, Mgst1, Minpp1, Mios, Mllt3, Mlst8, Mmadhc, Mms19, Mogs, Mphosph8, Mpv17l, Mpzl1, Mras, Mrpl11, Mrpl23, Mrpl24, Mrpl38, Mrpl40, Mrpl45, Mrpl50,
Mrpl58, Mrps11, Mrps14, Mrps31, Mrps6, Msh2, Mt2, Mta1, Mtdh, Mthfd1, Mtmr10, Mtmr7, Mtor, Mtpn, Mx2, Mxi1, Myadm, Mybbp1a, Myh3, Myl12a, Myo5b, Myt1l, Nae1, Nalcn, Nat1,
Nbl1, Ncaph2, Ncbp2, Ncoa4, Ncs1, Nectin1, Nek9, Nell1, Nf1, Nfasc, Nfe2l2, Nfia, Nfib, Nfix, Nfkbia, Nfyb, Nfyc, Nkapd1, Nktr, Nmt1, Nnt, Nog, Nos1ap, Nos3, Notch1,
Nphp1, Nppa, Nptn, Nptx1, Nqo1, Nr1d2, Nr2f1, Nr3c1-2, Nr4a1, Nr4a2, Nras, Nrcam, Nrdc, Nrg1, Nrxn2, Nrxn3, Ntf3, Ntrk2, Nubpl, Nup153, Nup88, Nup98, Nxf1, Oat, Ocln,
Ola1, Opcml, Or10al7, Ormdl3, Oxr1, P22k15, P2rx2, P4ha1, Pacs1, Padi2, Pafah1b2, Paip1, Pak1, Pak3, Papola, Paqr3, Parp1, Parp2, Paxx, Pc, Pcm1, Pcmtd1, Pcmtd2, Pcp4l1, Pcsk2,
Pcsk6, Pcsk7, Pcyt2, Pdap1, Pdcl, Pde1b, Pde4a, Pde6d, Pdgfra, Pdia4, Pdp1, Pdpk1, Per2, Pet100, Pex11a, Pex2, Pex6, Pfkfb1, Pfkfb2, Pfkl, Pggt1b, Phactr4, Phax, Phb1, Phf20,
Phgdh, Phldb1, Pias2, Pias3, Picalm, Pigf, Pik3r2, Pin1, Pip4k2c, Pip4p1, Pisd, Pitpna, Pkn1, Plaat3, Plcb4, Plcg1, Plcl1, Pld1, Plec, Plekho1, Plod3, Plpp1, Plrg1, Pmp22, Pmpca,
Pnlip, Pnn, Pnoc, Pnrc1, Pnrc2, Polb, Pold3, Polr2g, Pou3f3, Ppard, Ppid, Ppif, Ppil3, Ppm1a, Ppp1r12a, Ppp1r2, Ppp1r21, Ppp2r3a, Ppp2r5a, Ppp3cb, Ppp3r1, Ppp5c, Ppp6c, Ppt2, Prdm2,
Prim1, Prkaa2, Prkar1a, Prkcd, Prkcg, Prl8a7, Prlr, Prmt1, Prmt7, Prodh2, Prps2, Prpsap2, Prr13, Psma1, Psmc3, Psmd13, Psme2, Ptbp3, Ptgir, Ptgs1, Pth1r, Ptk2, Ptpmt1, Ptpn11, Ptpn2,
Ptpn23, Ptpra, Ptprc, Ptpre, Ptprm, Ptpro, Pts, Pttg1ip, Pvalb, Pxmp2, Pxn, Pygm, Pzp2, R3hcc1, Rab11fip5, Rab12, Rab13, Rab26, Rab33b, Rab3a, Rab3b, Rab4b, Rab5b, Rab7a, Rabgap1l,
Rad23a, Rala, Ralb, Ralgapa1, Ralgds, Rap1b, Rara, Rasa2, Rasgrf1, Rasl11b, Rassf2, Rb1, Rbck1, Rbfox2, Rbl2, Rbm10, Rbp4, Rcn3, Reep2, Reln, Rev1, Rfc1, Rfc4, Rfk, Rfx5,
Rgs1, Rgs14, Rgs4, Rhoa, Rhoc, Ric8a, Rictor, Rida, Rilpl2, Rims1, Rnase4, Rnaseh2a, Rnf112, Rnf157, Rnh1, Rnmt, Rnpep, Rpa3, Rpl30, Rpn2, Rpp21, Rprd2, Rps27l, Rragb, Rsad2,
RT1-Ba, RT1-M3-1, RT1-S3, Rxrg, Ryk, S100a10, Safb, Samd1, Samd4b, Sart1, Sart3, Sbf2, Scaf1, Scamp1, Scamp2, Scarb1, Scd, Scfd1, Scfd2, Schip1, Scn1a, Scn1b, Scn2a, Scn3a, Sdhaf2,
Sds, Sec11a, Sec31a, Sema6b, Septin8, Serinc5, Serp1, Serpinb9, Serpine2, Sfpq, Sgk1, Sh2b1, Sh3gl2, Sh3gl3, Sigmar1, Sik2, Sipa1l1, Sirt7, Skic8, Slc11a2, Slc12a2, Slc12a4, Slc15a2, Slc16a1, Slc16a7,
Slc17a1, Slc1a1, Slc22a3, Slc25a1, Slc25a10, Slc25a17, Slc27a1, Slc30a4, Slc35b1, Slc37a4, Slc41a2, Slc4a1, Slc4a2, Slc4a4, Slc4a7, Slc5a6, Slc6a17, Slc6a6, Slc6a8, Slc7a1, Slc8a1, Slco1a2, Slx9, Smad2, Smc1a,
Smn1, Snap23, Sncb, Snd1, Sod2, Sorbs2, Sord, Sort1, Sos1, Speg, Spint2, Spire1, Spop, Spp2, Spr, Sprr1a, Sptan1, Sqle, Srd5a1, Ssbp1, Ssbp2, St13, St3gal2, St3gal5, Stard3,
Stip1, Stk25, Stk38, Stmp1, Strn4, Stx12, Stx4, Stx5, Stx8, Sult1a1, Sult1d1, Sult2a1, Sumo1, Supt5h, Svop, Syn1, Synj2, Syt17, Syt3, Tac3, Taf6, Taf9b, Tars1, Tatdn2, Tbc1d23,
Tbce, Tbk1, Tcea2, Tcf12, Tcf3, Tcf4, Tcn2, Tcp11l2, Tcta, Tent4a, Tfpi, Tfrc, Tgfb3, Tgfbr3, Thop1, Thrsp, Timm10b, Timm17a, Tjp2, Tlcd5, Tmbim6, Tmed10, Tmem126b, Tmem183a, Tmem205,
Tmem214, Tmem218, Tmem255b, Tmem59, Tmem69, Tmod2, Tmpo, Tmsb15b2, Tnfrsf21, Tnfsf13, Tnrc6b, Tns3, Top1, Tor1aip1, Tpd52l2, Tpst2, Trap1, Trappc1, Trappc10, Trappc3, Trappc6b, Trhr, Trim3, Trim32, Trpc1,
Tsc2, Tshr, Tspan17, Ttc8, Ttr, Tubb5, Tubgcp4, Tufm, Tvp23b, Txn2, Txnl4b, Txnrd2, Ubac2, Ube2a, Ube2g1, Ube2g2, Ube2i, Ube2j2, Ubqln1, Ubr1, Ubr5, Ubtf, Ucp2, Ufsp2, Ugcg,
Ugdh, Ugt1a1, Ugt2b, Ulk2, Unc119, Unc50, Uqcc4, Uso1, Vamp1, Vamp3, Vat1, Vcam1, Vcf1, Vdac1, Vegfa, Vegfb, Vezf1, Vgf, Vhl, Vim, Vom1r97, Vps26a, Vps33a, Vps33b, Vps45,
Washc3, Wbp11-2, Wbp4, Wdfy1, Wdfy3, Wdr74, Wipf3, Xpnpep1, Xrn2, Xtbd1, Xylt2, Ybx3, Yif1a, Yipf3, Ykt6, Ylpm1, Ythdc1, Zbtb38, Zc3h4, Zfp148, Zfp180, Zfp280d, Zfp326, Zfp36, Zfp386,
Zfp423, Zfp426, Zfp455l1, Zfp775, Zftraf1, Zmat3, Zmym3, Zmym4, Znrf1, Zswim8, Zup1

Genes annotated directly: confidence 2, Array (668):
LOC100911361, Rac1, Rtcb, Acot7, Ap2b1, Lta4h, Ptn, Mtch2, Got2, Rpl29, Ssr4, Ntm, Naa20, Ak4, Cdo1, Ctdsp1, Fdft1, Churc1, Serbp1, Atp9a, Prkaca, Uba52, Atp1a3, Gtf3c1, Hprt1,
Ptprs, Polr3k, Psma7, Ephx2, Ndufb11, Rpl36, Adgrl1, Pygb, Fabp7, Tjp1, Nnat, Rplp0, Mfsd6, Plpp3, Copb2, Mrpl13, Mapk3, Tpp2, Clns1a, Rab10, Ndufb10, Aldh7a1, Atp5f1a, Sirpa, Tmsb10,
Becn1, Zfp706, Atp5mc2, Abcd3, Id3, Mif, Ppt1, Snrpd3, Rabggtb, Camkv, Map1a, Ybx1-ps3, Cds1, Gstm2, Nefm, Mal, Rab28, Nefh, Stxbp1, Napa, Pi4kb, Crp, Nap1l1, Slc25a3, Ppp2r2b,
Azin1, Gabrb2, Psmc5, Tomm6, Tesc, Npy, Bloc1s2, Ccng1, Pfkm, Syn2, Arl3, Naca, Insig1, Tuba4a, Pde2a, Map1lc3b, Slc25a5, Tmem47, Huwe1, Psma6, Gad1, Prdx3, Cnp, Nedd8, Ces1d,
Ppib, Cdh22, B4galt6, Ssr3, Eif4h, Cops8, Pomp, Stk39, Pdia3, Ppp1r9b, Cacna2d1, Dnm1, Ppm1b, Ppp2r2a, Dlst, Slc32a1, Ca2, Resp18, Ralbp1, Prkar2b, Hmgb1-2, Srsf5, Odc1, Vsnl1, Cd59b,
Edf1, Slc3a2, Ctxn1, Prkacb, Prdx1, Mat2a, Ndufa9, Nell2, Map1lc3a, Qdpr, Pea15, Cx3cl1, Rpl14, Enpp2, Pfkp, LOC103690022, Thra, Atp6ap1, Pfdn2, Klf9, Set, Gas7, Pmepa1, Calb1, Idh3g,
Psmc2, Scg2, Zfp36l1, Ctss, Tmeff1, Csrp1, Elovl5, Auh, Nme2, Nsfl1c, Socs7, Npepps, Nefl, Pllp, Eloc, Tmed2, Hnrnpa2b1, Adgrl2, Ap2m1, Gnb1, Sh3kbp1, Slc1a3, Kiaa0930, App, Ndufc1,
Nucleolin, Ivd, Ptk2b, Pkia, Ntsr2, Stmn4, Ptma, Eif3b, Erp29, Dnaja1, Atp6v1c1, Eno2, Hsd17b8, Dnajc5, Tubb2b, Atp5f1d, Rraga, Aplp2, Ptgds, Maob, Gsta1, Dync1li2, Cspg5, Guk1, Prkce,
Ndufb3, Adissp, Psmd1, Ctsb, Prickle2, Atp6v1f, Ppp1r1a, M0R6H0_RAT, Snx4, Camk2n1, Cdc123, Capza2, Tst, Ckmt1, Trim8, Elob, Txnl1, Rps13, Marcks, Psmb6, Ndrg3, Lamp1, Bnip3l, Srsf2, Camk2d,
Ugt8, Sod1, Ehmt2, Nudc, Rnf130, Chn2, Vps29, Eef1a2, Rchy1, Vmp1, Slc25a14, Ppdpf, Akt1, Rpn1, Ilkap, Uqcc2, Elavl4, Nup62, Fis1, Ncam1, Gnai2, Cyth2, Add3, Fabp5, Ndufa3,
Csde1, Nolc1, Apbb1, Ndufs8, Hsd17b12, Eif4a2, Prdx2, Sfxn3, Idh2, Pnck, Pex14, Hacd3, C17h5orf24, Pitpnb, Ap2s1, Tpd52, mt-Nd6, Csnk2b, Sfxn1, Celf1, Myl12b, Zfp622, Gabarap, Fkbp4, Atp5mc1,
Psmd2, Syt4, Prdx6, P4hb, Higd1a, Gnptg, Adh4, Cd63, Lrrc59, Slc2a1, Tom1l2, Grina, Polr1d, Lrpap1, Trim63, Arpc5l, Ptms, Chmp2a, Ddn, Me1, Psme1, Ubxn1, Gstp1, Gdi1, Ddt,
Cct3, Slc25a11, Acly, Gabarapl2, Penk, Acat2, Rab11b, Plekha1, Kras, Eif5, Ptpn1, Anp32a, Atp1a1, Dbp, Pde4b, Hsd17b4, Hpca, Cyb5r3, Clcn3, Psma2, Nrgn, Ldha, Vps4a, Agt, Ptp4a2,
Ddx3x, Mgst3, Prune2, Klc1, Got1, Gadd45a, Eif4g2, Dnaja4, Nucb1, Stx1a, Ddx39b, Eftud2, Atp2b2, Spock2, Acox1, Ndufb2, Cplx2, Mtarc2, Anapc5, Nudt4, Bsg, Por, Chn1, Polr2f, Glod4,
Evl, Dlg4, Pfn1, Pdhb, Matr3, Pdk2, Plekhm2, Pnpo, Gnb2, Nptx2, Nenf, Sptbn2, Amd1, Ednrb, Mag, Sec62, Gria3, Hsp90b1, Pdcd10, Cstb, Nedd4, Glud1, Psmb1, Foxg1, Rab6a,
Slc25a23, Tagln3, Atp6v1b2, Dgkz, Grb2, Gaa, Acsl4, Uqcrc2, Papss1, Psma5, Eef1g, Kctd13, Plcb1, Scg3, Apod, Rhob, Tspan3, Eif3m, Cox7a2l, Psmd4, Stx1b, Lsamp, Fyn, Aktip, Pkp4,
Lamp2, Apex1, Mycbp2, Fnta, Syt5, Nrn1, Cnbp, Cabp1, Nckap1, Fez1, Gatm, Clta, Syp, Dtd1, Msmo1, Ppp2cb, Ppp1r16b, Slc6a1, Nme1, Hsph1, Gnao1, Rab11a, Sqstm1, Cyc1, Cnih2,
Amfr, Grm3, Bad, P2ry12, Pdzd4, Slc6a15, Pip5k1c, Pcna, Cabin1, Atp6v0a1, Taf10, Zfp106, Tprg1l, Add1, Higd2a, Ndufc2, B2m, Synj1, Rbbp7, Hnrnpa1, Gpx4, Psma4, Ergic1, Cyb5a, Cd24,
Ube2b, Park7, Gap43, Rabac1, Inpp4a, Hyou1, Hspa9, Hmgcs1, Psmd11, Rpl10a, Gnl3, Ppp1cc, Snap25, Hiat1-ps1, Btg1, Ndn, Cd9, Ppa2, Fkbp2, Arf4, Chgb, Sdc4, Rpl22, Atp5pd, Rheb,
Tpm1, Usf1, Ncdn, Tnk2, Nsg1, Lypla1, Dync1i1, Bhlhe41, Flot1, Nap1l4, Pja2, Akr1b1, Ank3, Id2, Vcp, Ppp2ca, Map2k2, Txnrd1, Pigr, Camk2b, Ciao2b, Hspd1, Gabbr2, Bcat1, Sv2a,
Tyro3, Igf1, Gde1, Kcnab2, Scp2, Tubb4b, Twf1, Akr1a1, Tango2, Dkc1, Ndufb6, Gria2, Mtfr2, Dcaf6, Rpl15, Klhdc3, Hivep2, Raf1, Prkcb, Pafah1b1, Fdps, Ptprz1, Ppp2r1a, Snrnp70, Tra2b,
Alcam, Psmb2, Ctsd, Hadha, Ptpn5, Ttc3, Hdac2, Brcc3, Ndufaf3, Srpk2, Map3k12, Prpsap1, Ndufv2, Calr, Rps25, Ndufs4, Agrn, Rgcc, Pcmt1, Ptprn, Mprip, Gosr1, Gamt, Ccne1, Abi2,
Dnajb1, Npm1, Ndufa6, Pam, Pgrmc1, Tpm3, Cltc, Prkcz, Pi4ka, Rcn2, Pmpcb, Zfand6, Cdc34, Ssb, Gria1, Arl1, Sdha, Pdia6, Sec61b, Ywhag, Sirt2, Mapk8ip2, Ina, Gfap, Pkm,
Cck, Sdcbp, Snf8, Ap3m2, Sem1, H2az1, Phb2, Rack1-2, Psmc4, Srsf11, Morf4l2, Taldo1, Gsto1, S100a1, Cadps, Cyp51, Use1, Cxcl14, Gucy1b1, Zranb2, Tac1, Psmb3, Aatk, Mapk14, Uqcrfs1,
Tkt, Acsl3, Dlgap4, Map2k1, Gng10, Mfge8, Serinc3, Itpr1, Pdha1, Wsb2, Cnrip1, Ndufb5, Mrpl3, Psma3, Dars1, Dbi, Cltb, Rapgef4, Suclg1, Pcbp4, Smarcb1, Aprt, Gstm3-2, Dnaja2, Snn,
Rabep1, Psmc1, Bin1, Rab14, Dpm2, Rpl18, Gpx1, Maoa, Micos13, Ndufs7, Ctbp1, Vamp2, Prkar1b, Timm29, Git1, Faim2, Nup58, Grpel1, Nek7, Ndufa5, Hspa5, Hk1, Atp1b3, Timp2, Homer1,
Dctn1, Cyfip2, Decr1, Itih3, Tex261, Gabbr1, Hnrnpk, Cdc37, Dad1, Slc12a5, Cdk17, Itm2b, Ppp1ca, Cript, Ptov1, Lxn, Clu, Cryab

Genes annotated directly: confidence 0, Array (977):
A2m, Abcc8, Acaa1a, Acadm, Acads, Acadvl, Accs, Aco1, Acot2, Acp3, Acsm3, Actr2, Acvr1, Acvr1c, Acvr2a, Acy1, Adar, Adcy3, Adcy5, Adcy6, Adcyap1r1, Adk, Adora2a, Adra2a, Afdn,
Ago1, Agtr2, Ahnak, Ahr, Ahsg, Aifm2, Akap5, Akr1c14, Akr1c3l1, Aldh1l1, Aldh5a1, Aldob, Alox15, Amacr, Ambp, Amelx, Ampd1, Ampd3, Anpep, Anxa1, Anxa2, Anxa3, Anxa4, Anxa7, Ap3m1,
Ap4s1, Apoa4, Aqp1, Aqp9, Arf2, Arg1, Arhgef7, Arl4a, Arl5a, Arl6ip6, Armc6, Arnt, Arr3, Asah1, Asgr1, Asic1, Asl, Asmt, Ate1, Atic, Atp12a, Atp2a3, Atp2b4, Atp4a, Atxn7l3,
Avp, Avpr2, B3galt5, B3glct, Bacc1, Bbip1, Bcl2, Bcl2l2, Bdh1, Bend3, Bgn, Bid, Blvra, Bmal1, Bmp2, Bmp3, Bmp6, Bmp7, Bmpr1a, Bok, Bpifa2, Brca1, Bub1b, Bud13, C3,
C4bpb, C5ar1, C8b, C8h15orf61, Ca5b, Cacna1h, Cacna1s, Calb2, Calca, Camk2g, Camkk2, Camlg, Capn3, Capn8, Cartpt, Cask, Casp1, Cav3, Cbfa2t2, Cblif, Cbs, Cbx5, Ccdc141, Ccdc88c, Cckar,
Cckbr, Ccl11, Ccl2, Ccl20, Ccnb1, Ccnc, Cd1d1, Cd247, Cd38, Cd3g, Cd5, Cd52, Cd55, Cd79b, Cd86, Cdc25b, Cdc42bpb, Cdc42ep3, Cdh16, Cdh17, Cdk18, Cdk4, Cdk7, Cebpb, Cenatac,
Cep104, Cep78, Cep95, Cerkl, Ces1c, Cfp, Cgrrf1, Chd2, Chd6, Chdh, Chp1, Chrm1, Chrm2, Chrm3, Chrm4, Chrm5, Chrnb4, Ciapin1, Cit, Clba1, Clcn5, Cldn7, Clec10a, Clk3, Cmc2,
Cmss1, Cnga1, Cnga3, Cngb1, Cntfr, Cntn1, Cntn4, Cntn6, Col10a1, Col11a1, Col2a1, Col4a5, Col5a2, Col8a1, Copz2, Coro7-2, Cox6a2, Cox8b, Cp, Cpa2, Cpd, Cpg1, Cpq, Cps1, Cpsf3,
Cpt1a, Cpt1b, Cpt2, Cptp, Crcp, Creb1, Creg1, Crhbp, Crhr1, Crlf2, Crppa, Cryba1, Crybb2, Cs, Csap1, Csn3, Csnk1g2, Cspp1, Csrp2, Cst8, Cth, Ctla4, Ctnnd2, Ctps2, Ctsc,
Ctsk, Cul2, Cwf19l2, Cxcl13, Cxcr4, Cyba, Cyp17a1, Cyp1a1, Cyp1a2, Cyp24a1, Cyp26b1, Cyp2b3, Cyp2c11, Cyp2c23, Cyp2c6, Cyp2e1, Cyp2g1, Cyp4a8, Cyp4f6, Cyp7a1, D4AED7_RAT, Dab2, Dcaf11, Dcaf7, Ddr2,
Ddx21, Ddx39a, Defb1, Dennd3, Dgkb, Dglucy, Dhfr, Dhrs7b, Dlc1, Dlg2, Dlx5, Dmac2l, Dnase1, Dnmt1, Doc2a, Dock8, Dpep1, Dpp4, Dpp6, Dpyd, Dpys, Dspp, Eaf1, Eef2k, Efna1,
Egfr, Egln3, Egr4, Ehf, Eif2b2, Eif2b4, Eif2d, Eif4e2, Elp4-ps1, Emc8, Enpp3, Entpd2, Epb41, Erbb3, Erbb4, Ercc8, Erlec1, Exoc6, Exoc7, Exosc9, F1LVL9_RAT, F1LW26_RAT, F1M7Z6_RAT, Faah, Fam219b,
Fance, Fas, Fbp2, Fbxo30, Fcer1a, Fdxr, Fen1, Fev, Fez2, Fga, Fgb, Fgf5, Fgf9, Fgfr1, Fgfr1op2, Fgg, Fmo1, Fmod, Folh1, Fos, Foxa3, Fshr, Fst, Fstl1, Fut2,
Fxyd2, Fzd1, Gabra2, Gabra3, Gabre, Galnt6, Galt, Gbp2, Gch1, Gchfr, Gclc, Gcnt1, Gfi1, Gfra1, Gfra2, Ggcx, Ggt1, Ghsr, Gip, Gipr, Gja1, Gja5, Gk, Glp1r, Glra3,
Gnal, Gne, Golga2, Golgb1, Gpalpp1, Gpc1, Gpc2, Gpr15lg, Gpr176, Gprc5c, Grb14, Grik4, Grin2a, Grin2d, Grin3a, Grip2, Grm2, Grm7, Grpca, Gskip, Gsr, Gss, Gsta3, Gtf2b, Gtf2f2,
Guca2b, Gzmbl2, Gzmn, Hal, Hba-a1, Hbe2, Hbp1, Hdc, Helz, Hes1, Hfe, Hif1a, Hint1, Hip1, Hipk3, Hist1h2af, Hk2, Hmgb2, Hmgcl, Hmgcs2, Hnmt, Hnrnpm, Hoga1, Homer2, Hpcal1,
Hpd, Hps3, Hsd17b10, Hsd17b13, Hsd3b5, Hspb1, Htr1f, Htr2a, Htr2c, Htr4, Htr7, Htt, Hyal2, Iars1, Ibsp, Ica1, Id1, Ide, Ifngr1, Igf2r, Igfbp3, Igfbp5, Igfbp6, Igll1, Igsf6,
Il10, Il13, Il18, Il1a, Il1b, Il1rap, Il3, Il4, Il6, Il6r, Il6st, Il7r, Il9r, Inhba, Insrr, Ints13, Irs2, Isl1, Jag1, Jag2, Jak1, Kalrn, Kap, Kbtbd3, Kcna2,
Kcnab1, Kcnab3, Kcnc3, Kcne1, Kcnf1, Kcnh2, Kcnj1, Kcnj13, Kcnj14, Kcnj15, Kcnj16, Kcnj3, Kcnj4, Kcnj6, Kcnk3, Kcnk5, Kcnma1, Kcnmb1, Kcnn2, Kcnq3, Kdm3a, Kiaa0040, Kit, Kitlg, Klf10,
Klf4, Klf6, Klhl41, Klk1c12, Klk6, Klrb1a, Kpnb1, Krt18, Kyat1, Lama1, Laptm4a, Lbh, Lbr, Lcorl, Ldb3, Lenep, Leo1, Lepr, Lgals1, Lgals9, Lgr4, Lhb, Limk2, Lin7c, Lman1,
Lmna, Lmnb1, LOC103689933, Lrch4, Lrfn4, Lrp2, Lrrc7, Lrrc8a, Lta, Ltbp1, Lum, Ly6c, Lyn, Lypd8l1, Madd, Magi2, Magt1, Man1a1, Man2a1, Map4k1, Map4k4, Mapk1, Mapk12, Mapk8, Mapre1,
Maz, Mbl1, Mbtps2, Mcf2l, Mcm5, Mcm6, Med1, Med25, Mep1a, Metrnl, Mgat2, Mgst2, Mims1, Mkrn2, Mllt10, Mme, Mmp11, Mmrn1, Mpdz, Mplkip, Mpst, Mrpl44, Mrpl52, Mrto4, Ms4a2,
Msn, Msx2, Mtfr1, Mtr, Mtrf1l, Muc2, Mvk, Mvp, Mxd4, Mybph, Myc, Mycn, Mydgf, Myh11, Myh6, Myh7, Myh9, Myl1, Myl11, Myl2, Myl7, Myl9, Mylk2, Myo1b, Myo1e,
Myog, Myrf, Naa15, Naa16, Naga, Nat2, Ndufs1, Neo1, Neurl2, Neurod1, Nexn, Nfkb1, Ngfr, Ninj1, Nipbl, Nipsnap2, Nlrp6, Nme4, Nme6, Nol3, Nop58, Nos1, Nos2, Nox4, Nppc,
Npr1, Npr2, Npr3, Npy5r, Nr0b2, Nr1d1, Nr1h2, Nr2f2, Nr2f6, Nr3c2, Nr4a3, Nrbp1, Nrg2, Nrp1, Nsdhl, Nsf, Nthl1, Nup107, Nup50, Nup54, Nvl, Nxph1, Oas1b, Odf2, Ogt,
Olr1, Olr59, Oprk1, Oprm1, Or4c52, Ormdl2, Osbpl2, Otc, Oxnad1, P2rx3, Pacsin2, Pank2, Papss2, Paqr7, Pard3, Pax4, Pbsn, Pcolce, Pcsk5, Pdcd2, Pde3b, Pde4d, Pde7a, Pdgfa, Pdhx,
Pdlim1, Pdlim5, Pdp2, Pdpn, Pdyn, Pdzd11, Pelo, Pfkfb3, Pgap2, Pgr, Phaf1, Phf12, Phf3, Phkg1, Phrf1, Pigl, Pik3ip1, Pik3r1, Pim3, Pip, Pitx2, Pla2g5, Plaa, Plagl1, Plat,
Plcb3, Plcd4, Pld2, Plekha8, Plin2, Pln, Plpp2, Plscr3, Pmch, Polr3a, Pon1, Postn, Pou2f3, Ppat, Ppig, Ppip5k2, Ppox, Ppp1r10, Ppp1r15a, Ppp1r36, Ppp1r9a, Ppp2r2c, Prim2, Prkch, Prkd3,
Prl, Prpmp5, Prrg1, Prss35, Prss8, Psen2, Psip1, Psmb9, Psmd10, Psme4, Ptbp1, Pten, Ptger3, Ptgfr, Ptgfrn, Ptgs2, Ptpn21, Ptpn3, Ptpn6, Ptprf, Purb, Pygl, Qpct, Qtgal, Rab38,
Rab3c, Rab3ip, Rab4a, Rab8a, Rab8b, Rabep2, Rabggta, Rabif, Rad18, Ranbp3, Rasa1, Rasgrp1, Rasl11a, Rassf5, Rbbp9, Rbmx, Rbp2, Reg1a, Renbp, Ret, Rgn, Rgs12, Rgs19, Rgs8, Rgs9,
Rhbdl1, Rhno1, Rhoxf5, Ripk3, Rnase3, Rnf4, Rock1, Rock2, Rom1, Rpap2, Rph3a, Rph3al, Rpl3l, Rplp1l3, Rps6kb1, Rsph1, Rtn4ip1, Ruvbl1, S100a4, S100g, S1pr1, Sack1f, Sardh, Scaf4, Scaf8,
Scarb2, Scgb1d2, Scgb1d4, Scgb2a1, Scn4a, Scn8a, Scn9a, Sdc1, Sdc2, Sdc3, Sele, Sell, Semg1, Septin4, Serpina1, Serpina4, Serpinb2, Serpinb3a, Serping1, Serpinh1, Serpini2, Setd6, Sftpb, Sgk2, Sgta,
Sh2b3, Sh2d4a, Shank1, Shank2, Shc2, Shisa4, Si, Sin3b, Skic2, Slbp, Slc10a2, Slc12a1, Slc13a2, Slc13a3, Slc14a1, Slc14a2, Slc15a1, Slc1a2, Slc1a6, Slc22a1, Slc23a3, Slc24a2, Slc25a20, Slc25a26, Slc25a30,
Slc27a2, Slc28a2, Slc2a2, Slc2a4, Slc2a5, Slc34a1, Slc35a1, Slc35f6, Slc3a1, Slc6a2, Slc6a3, Slc6a7, Slc6a9, Slc7a3, Slc7a5, Slc9a1, Slc9a2, Slco1a5, Slco2a1, Slfn2, Slit1, Slk, Smad1, Smad4, Smarca2,
Smc3, Smc4, Smcp, Smim12, Smim13, Snap29, Snap91, Snrpb, Sox10, Sox13, Sp4, Spam1, Spon1, Sptlc1, Srd5a3, Srgn, Sri, Ss18, Ssrp1, Sstr4, St6gal1, St6galnac3, Star, Stard8, Stat2,
Stat5a, Stk24, Stx7, Stxbp5, Sucla2, Sult1b1, Sult1c3, Sult5a1, Supv3l1, Svbp, Svil, Sycn, Sycp3, Syk, Syngr1, Sys1, Syt11, Tacr3, Tagln, Taok1, Tardbp, Tbc1d2b, Tbp, Tcf21, Tef,
Tg, Tgfbr2, Tgm4, Tgoln2, Timp1, Tle1, Tle4, Tln1, Tlr4, Tmem101, Tmem120a, Tmem237, Tmem53, Tmem71, Tmigd3, Tmt1b, Tnc, Tnf, Tnfrsf1b, Tnnc2, Tnni3, Tnnt2, Tnr, Tns1, Tns2,
Top2a, Tp53, Tpbpa, Tpm2, Tpm4, Tpo, Traf7, Trappc14, Trh, Trib3, Tspan8, Tubg1, Tulp1, Txnip, Ube2e3, Ube2h, Ube2q2, Ucp3, Ugt2b35, Unc13c, Unc5b, Uox, Urgcp, Usp19, Usp37,
Vav2, Vcan, Vipr1, Vom2r53, Vom2r75, Vps39, Vsir, Vwf, Wasl, Wdpcp, Wdr31, Wdr35, Wfdc1, Wiz, Wt1, Xpo7, Xrcc5, Zc3hc1, Zcchc8, Zdhhc5, Zeb1, Zfp111, Zfp580, Zfp64, Zfp692,
Zfp697, Zhx2

Genes annotated directly: confidence 3, Array (153):
Actb, Aldoa, Aldoc, Apoe, Arpp21, Atp1a2, Atp1b1, Atp2a2, Atp5f1b, Atp5f1e, Atp5if1, Atp5pf, Atp5po, Atp6v0c, Atp6v1a, Atp6v1d, Bex3, Calm1, Canx, Cd81, Cdc42, Ckb, Cox4i1, Cox5a, Cox5b,
Cox6a1, Cox7b, Cox8a, Coxfa4, Cpe, Cst3, Cycs-ps9, Dynlrb1, Eef1a1, Eef2, Egr1, Eno1, ENSRNOP00000040703, Fkbp1a, Gapdh, Glul, Gnas, Gstm1, Hba-a2, Hbb-b1, Hnrnpu, Hsp90ab1, Hspe1, Ldhb, LOC100910336,
LOC102555453, LOC687780-2, Map2, Mapt, Mbp, Mdh1, Mdh2, Mobp, Mpc1, Mrfap1, mt-Co1, mt-Co2, mt-Cytb, mt-Nd1, mt-Nd2, mt-Nd4, mt-Nd5, Mt3, Mthfr, Ndrg2, Ndrg4, Ndufa8, Ndufb8, Ndufb9, Oaz1,
Oaz2, Olfm1, Pcp4, Pebp1, Pgam1, Pgk1, Plp1, Ppial4d, Ppp1cb, Ppp3ca, Prnp, Psap, Psat1, Psmb4, Psmb5, Rpl11, Rpl13, Rpl13a, Rpl17-2, Rpl18a, Rpl19, Rpl23, Rpl23a, Rpl24, Rpl26,
Rpl27, Rpl27a, Rpl3, Rpl31, Rpl32, Rpl35, Rpl37l1, Rpl4, Rpl5, Rpl6-ps1, Rpl7a-2, Rpl8, Rpl9, Rplp2, Rps11, Rps15, Rps16, Rps18, Rps2, Rps23, Rps3, Rps3a, Rps4x, Rps5, Rps6,
Rps7, Rps8, Rpsa, Rtn1, S100b, Scg5, Selenow-2, Slc25a4, Snrpn, Sparc, Sparcl1, Sst, Stmn1, Sub1, Tecr, Tf, Thy1, Tle5, Tmsb4x, Tomm20, Tsc22d1, Tuba1a, Uchl1, Ywhab, Ywhae,
Ywhah, Ywhaq, Ywhaz

Term: central amygdaloid nucleus
A nucleus in the corticomedial part of the amygdaloid body, providing the major relay for projections from the amygdala to the brainstem and also receiving numerous return projections.
Identifier: BTO:0002686
Parent terms: part of amygdala
